MP_ABSENT_UTRICLE
Mus musculus, MSigDB 2026.2.Mm, Mammalian Phenotype Ontology

absence of the larger of the two sacs in the vestibule

Exact source: MP:0004369

Members (6):
Hoxa1, Pax2, Slc25a13, Gata3, Shh, Lmx1a
